Salvage pyrimidine ribonucleotides
Mus musculus, PANTHER Pathway, Enrichment Map gene sets

Identifier: P02775
Note: members projected from human orthologs

Genes (10):
Uck2 Uprt Upp1 Nme4 Uckl1 Nme2 Adat2 Uck1 Nme3 Upp2
